PMC7983037-MSB-17-e9526-s007.xlsx-Dataset EV12-HER2 Subtype N 17 ERBB2
Homo sapiens, Enrichr library Rummagene kinases

Study: PMC7983037
Set type: gene sets mined from supplementary tables of open-access papers
Resource: https://rummagene.com/

Genes (627):
AAR2, AATF, ABCC3, ABHD11, ABHD15, ABI3, ABL1, ABR, ACADS, ACLY, ACOX1, ACP3, ACSF2, ACTR5, ACYP1, ADAMTS18, ADAT1, AFMID, AKAP10, ALDOC, ALKBH5, ALMS1, ANKAR, ANKRD13B, ANKRD34A,
ANKRD40, ANXA9, AOAH, AP2B1, AP4S1, APOF, APPBP2, AR, ARFGEF2, ARHGAP23, ARHGAP40, ARL4D, ARL5C, ARPC1B, ASB14, ASB3, ASIP, ATAD2, ATP5MC1, ATP6V0A4, ATP6V1H, AURKA, AUTS2, B3GALNT1, B3GNT9,
B4GALNT2, BAK1, BAX, BCAS1, BCO1, BICD1, BLTP2, BPIFB1, BPIFB2, BRCA1, BUD23, CACNG4, CALCOCO2, CAPZB, CASC3, CBX1, CBX2, CBX4, CCKAR, CCL15, CCL23, CCNB1, CCNDBP1, CCNE2, CD164L2,
CD320, CDC27, CDC37, CDC6, CDH1, CDK12, CEACAM21, CENPT, CES4A, CFAP70, CFAP74, CFDP1, CFTR, CHD6, CHRAC1, CHST14, CISD3, CLTC, CNBD2, CNBP, COASY, COG4, COL6A6, COLEC10, COMT,
COX11, CREB3L1, CRYBA1, CSE1L, CSF3, CSTF1, CTNNBL1, CTNND2, CTSA, CTSG, CUEDC1, CWC25, CWH43, CYB5B, CYBA, DCAF4, DCAF4L1, DCAF4L2, DDX25, DDX27, DDX52, DECR1, DERL1, DGKA, DHRS13,
DHRS2, DHX35, DHX38, DHX40, DLX3, DLX4, DMPK, DNAI1, DNAJC3, DOP1B, DPY19L1, DPY19L4, DSN1, DYNC2I2, DYNLRB1, E2F1, EAPP, ECHDC1, ECHDC2, ECM1, EDEM2, EFCAB3, EFR3A, EFS, EGF,
EGFR, EHMT1, EIF3E, EIF3H, EMC2, EMC9, EME1, ENKD1, EPN2, EPN3, ERAL1, ERBB2, ERBB3, ETS1, EYA2, FAM13B, FAM171A2, FAM209A, FAM209B, FAM222B, FAM229A, FANCA, FANCE, FASN, FBF1,
FBXL20, FBXW8, FER1L6, FGF3, FLOT2, FOXA1, FOXN1, FPR2, FPR3, FSBP, FZD6, GABRA2, GALNT17, GALNT2, GARIN1B, GATA2, GFER, GGNBP2, GGT1, GGT2P, GGT3P, GGTLC1, GGTLC2, GGTLC3, GIP,
GIT1, GLP2R, GLUD1, GLUD2, GM2A, GOLGA2, GOLM1, GOSR1, GPATCH8, GPR160, GPR75-ASB3, GRB7, GRINA, GSK3A, GSTA1, GSTA2, GSTA3, GSTA5, HDAC10, HDAC11, HDAC8, HEATR6, HHIPL2, HILPDA, HK1,
HMGCS2, HMX1, HOXB1, HOXB13, HOXB3, HOXB4, HOXB6, HOXB7, HOXB8, HOXB9, HOXC11, HPSE2, HSF1, HYAL4, IFI27, IFI27L1, IFI27L2, IFT20, IKZF1, IL31, INHBB, INO80E, INPP5J, INTS8, IRAK4,
IRX4, ITGAE, KAT2A, KAT7, KATNIP, KHDC1, KHDC1L, KIAA1210, KLHDC2, KLHL38, KRT222, KRT24, KRT33A, KRT4, KRTAP4-1, KRTAP9-2, KRTAP9-3, KRTAP9-4, KRTAP9-6, KRTAP9-7, KRTAP9-8, KRTAP9-9, LAMC1, LASP1, LDLRAD1,
LGALS8, LHX1, LIMCH1, LRATD2, LRRC46, LRRC59, LRRC75B, LSM12, LUC7L3, LYPD3, LYZL1, LYZL2, MACROH2A2, MAL2, MANBAL, MAP1LC3A, MAPK12, MARVELD1, MBLAC1, MED1, MED24, MEGF9, METTL2A, METTL2B, MGMT,
MIB2, MICA, MICB, MIEN1, MIS12, MKS1, MLLT6, MLPH, MMP25, MOCS3, MRPL10, MRPL13, MRPL27, MRPL45, MRPS23, MSL1, MSN, MSX2, MTBP, MTCL2, MTERF3, MYO15B, MYO18A, MYO19, MYRIP,
NAE1, NAGS, NAP1L1, NCOA5, NCOA6, NCOR1, NDRG3, NDUFAF6, NEK8, NFATC2IP, NFE2L1, NFE2L3, NIBAN1, NME1-NME2, NME2, NME2P1, NNT, NOD1, NPEPL1, NPEPPS, NSRP1, NTAQ1, NUFIP2, NUP62CL, NUP85,
OPLAH, ORMDL3, OSBPL7, OSGIN2, OTUD6B, OXR1, PABPC1L, PAQR7, PCCA, PCGF2, PCLO, PDGFB, PDK2, PECAM1, PER1, PGAP3, PHB1, PHF12, PHIP, PI4K2B, PIGS, PIGU, PIGW, PIK3CA, PIP4K2B,
PIRT, PKD1L3, PKDCC, PKIG, PLEKHA8, PLEKHA8P1, PLEKHD1, PLXDC1, PM20D2, PNMT, POLDIP2, POM121L12, POP5, PPM1D, PPP1R9B, PREX1, PRKCH, PRMT5, PRPSAP2, PRR15L, PRSS33, PSCA, PSMB3, PSMC1, PSMD3,
PSPH, PTDSS1, PTP4A3, PTPRE, PXMP4, RAB22A, RAB28, RAB2B, RAB5IF, RABGAP1, RAD21, RAD51C, RAE1, RALGAPA1, RALGAPB, RAPGEFL1, RARA, RASD1, RBBP8NL, RBL1, RBM12B, RBM28, RFC2, RFXAP, RIC3,
RIPOR3, RNF114, RNF145, RNF19A, ROCK1, RORC, RPA1, RPL19, RPL23, RPL23A, RPN2, RPRD1B, RPS6KA3, RPS6KB1, RPSA, RPSA2, RSAD1, RSBN1L, RUMY1, RUMY2, RUMY3, RUMY4, RWDD2B, SACK1D, SACS,
SAMD12, SAMD14, SAPCD1, SBK1, SCGN, SCML4, SCP2, SDF2, SEBOX, SEMA3E, SEZ6L2, SF3B3, SGCB, SKIC3, SLC12A6, SLC13A3, SLC15A1, SLC25A16, SLC2A10, SLC30A8, SLC35B1, SLC35H1, SLC36A2, SLC46A1, SLC47A1,
SLC47A2, SLC52A1, SLC52A2, SLC5A6, SLC7A13, SLC9A8, SLX4, SMCR8, SMG8, SMIM17, SND1, SNF8, SNRPB2, SNX11, SNX19, SNX31, SOCS7, SP8, SPACA7, SPAG1, SPAG5, SPATA2, SPATA20, SPDEF, SPG7,
SPOP, SRARP, SRC, SRCIN1, SREBF1, SRSF9, SS18L1, ST6GALNAC4, STAG2, STARD3, STAT3, STAT5B, STAU1, STK24, STX16, STXBP4, SUGP2, SULT1A1, SULT1A2, SULT1A3, SULT1A4, SUPT6H, SYCP2, SYNRG, TAC4,
TADA2A, TAOK1, TBC1D22A, TBC1D31, TCAP, TDRD1, TELO2, TERF2, TFAP2C, TFB2M, TFF1, TFF3, TGM3, THRA, TLCD1, TLCD3A, TLK2, TMEM139, TMEM210, TMEM65, TMEM67, TMEM70, TNFAIP1, TOB1, TOM1L1,
TOM1L2, TOP3A, TOX4, TP53I13, TP53INP1, TP53INP2, TP53RK, TRAF4, TRAPPC9, TRIB1, TRIL, TRIM37, TRPC4AP, TRPT1, TSEN54, TSGA13, TTC6, TTI1, TTLL6, TTPAL, TUBD1, TUBG2, TVP23B, TVP23C, TVP23C-CDRT4,
UBE2Z, UGDH, ULK2, UNK, UQCC1, URM1, USP22, USP32, USP6, UST, UTP23, VAPB, VIRMA, VMA12, VMP1, VPS4A, VSTM2L, VTN, WASF2, WDR1, WIPF2, WNK4, WNT9A, XPR1, XYLT2,
YWHAE, YWHAZ, ZC3H18, ZC3HC1, ZCCHC14, ZDHHC1, ZDHHC4, ZFP64, ZFP90, ZG16B, ZHX1, ZHX2, ZHX3, ZNF205, ZNF207, ZNF287, ZNF296, ZNF512B, ZNF516, ZNF652, ZNF655, ZNF670, ZNF704, ZNFX1, ZNHIT2,
ZNHIT3, ZNRF2
